Organism: Xenopus laevis
Source: Gene Ontology annotations
Aspect: biological process
Evidence codes: IEA electronic annotation

Genes annotated directly: acts upstream of or within, IEA (7):
- adora2a.L (adenosine A2a receptor L homeolog)
- adora2b.S (adenosine A2b receptor S homeolog)
- adora2b.L (adenosine A2b receptor L homeolog)
- adora1.L (adenosine A1 receptor L homeolog)
- adora1.S (adenosine A1 receptor S homeolog)
- adora2a.S (adenosine A2a receptor S homeolog)
- adora3.3.L (adenosine A3 receptor gene 3 L homeolog)

GO term: G protein-coupled adenosine receptor signaling pathway
The series of molecular signals generated as a consequence of a receptor binding to extracellular adenosine and transmitting the signal to a heterotrimeric G-protein complex to initiate a change in cell activity.
Identifier: GO:0001973
Synonyms: adenosine receptor signaling pathway, G-protein coupled; adenosine receptor signalling pathway; P1 receptor signaling pathway
Parent terms: is a G protein-coupled purinergic receptor signaling pathway
